Organism: Homo sapiens
Source: Harmonizome dataset GeneRIF Biological Term Annotations
Set type: biological term
Association: gene-biological term associations from literature-supported statements describing functions of genes
Measurement: association by literature curation

Genes (50):
ABL1, ACP3, BCR, CD247, CDC25A, CHUK, DCK, DUSP1, DUSP26, DUSP3, ELF1, EPM2A, ERBB2, FOS, H2AX, HDAC7, IKBKB, INPP4B, MAPK14, MTM1, MTMR6, MTMR9, NCOR2, NOS3, ORC2,
PIK3R2, PIP4P1, PPM1B, PPM1D, PPM1G, PPP1CA, PPP2CA, PPP2CB, PPP2R2A, PPP4C, PPP4R2, PPP4R3B, PPP5C, PRKDC, PTEN, PTPA, PTPN13, PTPN2, PTPRJ, RACGAP1, RPAP2, SRC, TP53, TP53BP1, YEATS4

Set: dephosphorylates
